Organism: Xenopus tropicalis
Source: Alliance of Genome Resources disease annotations
Evidence codes: IEA electronic annotation

Associated genes (1):
- tecr (trans-2,3-enoyl-CoA reductase): implicated via orthology, IEA based on TECR (Hsa)

Disease: autosomal recessive intellectual developmental disorder 14
An autosomal recessive intellectual developmental disorder that has material basis in homozygous mutation in the TECR gene on chromosome 19p13.
Identifier: DOID:0081188
Synonyms: INTELLECTUAL DISABILITY, AUTOSOMAL RECESSIVE 14; mental retardation, autosomal recessive 14; MRT14; TECR-RELATED CONDITION
Parent terms: is a autosomal recessive intellectual developmental disorder
